Organism: Homo sapiens
Source: ChEA3 tissue library, urinary
Content: genes co-expressed with the factor in samples of this tissue

Co-expressed genes (300):
SMAD6, ST3GAL5, KRTAP5-7, KRTAP5-9, SORL1, FAM174B, TMEM63A, IRS1, BTBD16, MOB3C, MAP3K5, FRY, ENGASE, GATA2, ARHGEF10L, SDR42E1, PLCH2, DNM2, FGFR3, SSH3, JMJD7-PLA2G4B, FER1L4, TMC7, DENND2D, ATP8B1,
POM121L6P, NADSYN1, PPFIBP2, FSTL4, TBX3, ZNF846, ANKMY1, LPA, ACOXL, MARK3P1, PTPRS, STAT6, FOXQ1, ENTPD3, TRERF1, RASA4, CYP4F12, SHH, TRAK1, OSR1, TMCO4, SPOCD1, RP13-104F24.3, CRTAC1, ARFGEF3,
DHRS2, SYT8, ZNF552, VWA8, RP11-514P8.6, MECOM, RP11-216M21.1, KCNH4, BCAS1, TMPRSS4, SLC14A1, ARID1B, CYP4Z2P, USP31, CAPN9, UPK3BL1, SH2D4A, VSIG2, EHBP1L1, HSD17B2, CENPUP2, PLXNB3, COX6CP18, ZNF440, SHROOM1,
ZNF528, APOL1, MTCL1, DGLUCY, BLCAP, STK32A, SAMD12, CROT, PTK6, PYROXD2, ANKRD50, RPS27P1, RP11-386M24.5, CCDC9B, RXRA, RP11-507K12.1, DUX4L50, PTCH2, RP1-95L4.2, PLEKHM1P1, MADD, ARHGAP27, HECTD2, RAPGEFL1, ACOX3,
CCSER1, DGKH, EXOC6B, TESC, SH3GLB2, PROM2, ACP6, SERINC5, IKZF2, NPAS2, ERN2, TBC1D3B, RP13-104F24.1, TNFAIP2, MAML3, ARHGAP6, AGO4, ID1, KARS1P1, ACTR3C, BNIP3P26, SGPL1, UGT1A13P, INAVA, B3GALNT1,
CYP3A5, TBX2, TRAPPC12, ARHGEF11, MST1R, RGL2, CACNA1D, OR5P3, ZNF321P, PLEKHA7, PIGZ, MAPK10, PLCD3, RPL37P1, PADI3, CRACR2A, ST3GAL4, CTNND1, RPL18P10, GOLGA7B, RP11-38O23.3, VIPR1, RP11-32A1.2, PSD4, PCED1CP,
PTK2, GSTM1, FAM110C, ZNF638, ZNF439, INPP4B, SACK1F, TRPM4, ENPP7P12, HS3ST1, SNX14, CRIPTOP5, LIMD1, CHAD, SLC68A2P, SUMF1, TMEM181, POLR2J2, TRIM38, VPS13D, IKBKB, UBA7, RP11-19N8.2, CYB5R2, NPAP1,
GAPDHP42, TEP1, OR7A19P, ADGB, TMEM184A, OR5P1P, FHAD1, C1QTNF8, EFCAB3, SOX13, SLC26A5, TMC4, FARP2, IFITM10, EPHB6, EMP2, AC114812.9, MLLT6, CYP4A43P, ANXA10, PPIP5K1, ABCA6, PLEC, HDAC7, CYP19A1,
AC009237.8, ZNF626, RPS15AP34, ZNF354B, SRC, GSTO2, NIPAL2, RP11-494M8.1, SLC25A39P1, RP11-295K3.1, TPRXL, MCTP2, OR5P4P, PIK3C2B, FYCO1, MPPED2, CAPN13, BRWD1P3, PLA2G2F, RP6-127F18.2, CNKSR1, RP1-81D8.4, SPIDR, RP11-927P21.5, CD46,
FBXL17, LYPD6B, CAB39L, MAST4, APOL4, TATDN2P2, ZNF662, ABCC3, CDC42BPG, OR5P2, MFAP3L, TMEM198B, SLITRK6, CTSE, CICP14, YBX1P7, H6PD, PBX1, ACOT11, SIDT1, DNAAF9, PGAP1, RPL12P36, TMEM154, CDC42EP3P1,
AIFM3, CASZ1, ATP2C2, OR9K1P, ERVW-1, TNS4, CDH23, ZXDC, BICDL2, CAMK2G, TXNIP, AQP3, PPIAP10, CYP4Z1, SHROOM2, ZNF333, DUOXA1, FCSK, MR1, MEAK7, RP11-420B22.2, RP11-108M11.3, SPTBN5, ICA1, AC006461.2,
REL, SPG11, PLEKHG6, OR1B1, UBE2FP2, IRAG2, TCIRG1, ARSDP1, MOGAT2, SCART1, MCC, TRIM66, SZT2, GTF2IRD2B, EXOC7, SYTL1, RP5-1049G16.4, IL20RA, OSBPL2, ERBB3, RNASEL, GUSBP9, BROX, KANK1, AC012501.3

Transcription factor: ATOH8 (atonal bHLH transcription factor 8)
